Organism: Escherichia coli K-12
Source: Gene Ontology annotations
Aspect: biological process
Evidence codes: IEA electronic annotation

Genes annotated directly (1):
- exuT (hexuronate transporter): involved in, IEA

GO term: hexuronide transmembrane transport
The directed movement of hexuronide across a membrane. Hexuronides are any compound formed by combination of glycosidic linkage of a hydroxy compound (e.g. an alcohol or a saccharide) with the anomeric carbon atom of a hexuronate.
Identifier: GO:0015778
Parent terms: is a carbohydrate transmembrane transport
